Organism: Danio rerio
Source: Gene Ontology annotations
Aspect: biological process
Evidence codes: IMP mutant phenotype

Genes annotated directly (2):
- ptch1 (patched 1): acts upstream of or within, IMP PMID:22627283
- wls (Wnt ligand secretion mediator): acts upstream of or within, IMP PMID:27908786

Further genes annotated to more specific terms (1):
- hdac4 (histone deacetylase 4)

GO term: intramembranous ossification
Direct ossification that occurs within mesenchyme or an accumulation of relatively unspecialized cells.
Identifier: GO:0001957
Parent terms: is a direct ossification
Child terms with annotated genes: perichondral ossification (1)
